GO term: protein processing
Species: Macaca mulatta
Database: Gene Ontology annotations
Description: Any protein maturation process achieved by the cleavage of a peptide bond or bonds within a protein. Protein maturation is the process leading to the attainment of the full functional capacity of a protein.
Identifier: GO:0016485
Synonyms: protein maturation by peptide bond cleavage; protein maturation by peptide bond hydrolysis
Parent terms: is a proteolysis; is a protein maturation
Child terms with annotated genes: activation of plasma proteins involved in acute inflammatory response (1); vacuolar protein processing (1); protein autoprocessing (19); protein splicing (2); zymogen activation (32); mitochondrial protein processing (9); CAAX-box protein processing (2); dibasic protein processing (1); signaling receptor ligand precursor processing (31)
Aspect: biological process
Evidence codes: IBA biological aspect of ancestor; IEA electronic annotation

Genes annotated directly: involved in, IBA; IEA (8):
- F7 (coagulation factor VII)
- PSEN2 (presenilin 2)
- BACE2 (beta-secretase 2)
- TMPRSS4 (transmembrane serine protease 4)
- APH1A (aph-1 homolog A, gamma-secretase subunit)
- ACTMAP (actin maturation protease)
- TYSND1 (trypsin like peroxisomal matrix peptidase 1)
- BACE1 (beta-secretase 1)

Genes annotated directly: involved in, IBA (43):
ATG4A, ATG4B, ATG4C, ATG4D, BMP1, CASP12, CFI, CPD, CPE, CPM, CPN1, CPZ, ECEL1, HPN, KEL, LOC702851, LOC706568, LOC722431, MME, MMEL1, PHEX, PRSS22, PRSS27, PRSS33, PRSS47,
PRSS50, PRSS55, PRSS56, ST14, TLL1, TLL2, TMPRSS11A, TMPRSS11B, TMPRSS11D, TMPRSS11E, TMPRSS11F, TMPRSS12, TMPRSS13, TMPRSS15, TMPRSS3, TMPRSS5, TMPRSS6, TMPRSS7

Genes annotated directly: involved in, IEA (31):
AFG3L2, PCSK5, SDE2, SRGN, SPCS3, PSENEN, ADAM17, CTSS, PCSK2, CASP3, ASPRV1, ADAMTS3, CTSG, CASP8, METAP2, OGT, SNRPA1, PMPCA, PMPCB, F12, PCSK4, MBTPS1, MMP16, ECE1, BTRC,
SEC11C, CASP2, MAFB, F3, FURIN, PCSK1

Genes annotated directly: involved in, IEA; IBA (7):
- ADAM19 (ADAM metallopeptidase domain 19)
- APH1B (aph-1 homolog B, gamma-secretase subunit)
- LONP2 (lon peptidase 2, peroxisomal)
- NCSTN (nicastrin)
- PARL (presenilin associated rhomboid like)
- PCSK7 (proprotein convertase subtilisin/kexin type 7)
- PSEN1 (presenilin 1)

Shown not to apply (1):
- AEBP1 (AE binding protein 1): involved in, IBA

Further genes annotated to more specific terms (73):
ENPEP, SLC30A8, ZMPSTE24, VSIR, LGMN, CASP4, SPG7, PISD, ATP23, MMP14, PRSS12, ACE2, LOC719436, ATP6AP2, PLAUR, C1RL, KLK3, KLK1, KLKB1, PREP, OMA1, ECE2, FXN, YIPF5, REN,
FGG, CASP6, PCSK6, HJV, RCE1, MASP1, F11, YME1L1, FGA, IHH, CSTL1, ACE, PIDD1, A0A5F7Z7S8, PCSK1N, C1R, APOH, TMPRSS9, GZMK, MYRF, MYRFL, A0A5F7ZVW8, F9, P4HB, FGB,
PCSK9, CUZD1, CORIN, TMPRSS2, LOC709274, FAM111A, CFD, CMA1, PGK1, STOML2, CTSL, PLAT, CPA3, SPRTN, ADAM10, SHH, DHH, CTSH, MEP1A, PRCP, HGFAC, PLAU, ANPEP
